Organism: Homo sapiens
Source: Orphanet rare diseases and associated genes

Associated genes (1):
- CYLD (CYLD lysine 63 deubiquitinase): disease-causing germline mutation(s), PMID:19462465

Disease: Familial cylindromatosis
Identifier: ORPHA:211
Parent terms: is a Brooke-Spiegler syndrome
